Spermatocytes, NA
Mus musculus, singleCellBase

Subtypes: Spermatogonia and germ cell
Papers: Identification of dynamic undifferentiated cell states within the male germline
Tissue: NA

Markers, PMID 30026551 (3):
- Sall4 (spalt like transcription factor 4)
- Ddx4 (DEAD box helicase 4)
- Zbtb16 (zinc finger and BTB domain containing 16)
